# positive regulation of protein localization to spindle pole body

Organism: Saccharomyces cerevisiae S288C
Source: Gene Ontology annotations
Aspect: biological process
Evidence codes: IDA direct assay

Any process that activates or increases the frequency, rate or extent of protein localization to spindle pole body.

Genes annotated directly (1):
- CSA1 (Csa1p): acts upstream of or within, IDA (happens during meiotic metaphase I) PMID:32553169

Identifier: GO:1902365
Synonyms: positive regulation of protein localisation to spindle pole body; up regulation of protein localisation to spindle pole body; up regulation of protein localization to spindle pole body; up-regulation of protein localisation to spindle pole body; up-regulation of protein localization to spindle pole body; upregulation of protein localisation to spindle pole body
Parent terms: is a regulation of protein localization to spindle pole body; is a positive regulation of protein localization
Regulates: positively regulates protein localization to spindle pole body
